Set: Lung v1-L2-Mesothelial
Species: Homo sapiens
Database: Enrichr library Azimuth 2023
Set type: marker genes of a cell type
Resource: https://azimuth.hubmapconsortium.org/

Genes (9):
- SERPING1 (serpin family G member 1)
- MGARP (mitochondria localized glutamic acid rich protein)
- GFPT2 (glutamine--fructose-6-phosphate transaminase 2)
- ALDH1A3 (aldehyde dehydrogenase 1 family member A3)
- WT1 (WT1 transcription factor)
- PRG4 (proteoglycan 4)
- ITLN1 (intelectin 1)
- C1S (complement C1s)
- C3 (complement C3)
